# CEBPD 23245923 ChIP-Seq MEFs Mouse

Organism: Mus musculus
Source: Enrichr library ChEA 2022
Set type: target genes near binding peaks of a transcription factor in ChIP experiments
Resource: https://maayanlab.cloud/chea3/

Genes (413):
Has2, Kank1, Pcdh20, Ptger4, Epha3, Fgfr2, Gmeb2, Bach1, Trim27, Cpne8, Dnajc1, Poc1b, Fam107b, Btg1, Ccnyl1, Gfra1, Magi1, Klhl14, Svip, Lypd6b, Mme, Atp2b1, Plau, Marcks, Dcun1d3,
Ift70b, Aga, Setbp1, Bicd1, Gatad2a, Ivns1abp, Bbx, Dync1li1, Nbea, Cxcl5, Ccnc, Arid2, Slc12a8, Invs, Trpm3, Pard3b, Api5, Tax1bp1, Dyrk1a, Sdc2, Fgf10, Vegfc, Slitrk1, Tbk1, Mlf1,
Nrp1, Meis2, Utp23, Cpeb3, Usp38, Rfx3, Upp2, Adamts5, Rapgef4, Camk2d, Ptbp2, Bank1, Aadat, Fam114a2, Lipa, Nt5e, Ndn, FUT10, Mtus1, Mylk, Akt3, Pde1a, Hs3st5, Pcdh9, Prpf18,
Tusc1, Rasa1, Terf2, Rab30, Irs2, Lhfpl2, Nudt12, Ikzf2, Atrnl1, Pbx3, Tanc2, Uqcrh, Unc5c, B3galt2, Flrt3, Sstr4, Mcf2l, Csmd3, Mctp2, Sebox, Cmtm4, Cggbp1, Mier1, Irx3, Mbd5,
Pard3, Gcnt2, Mettl15, Adamts6, Pla2g4a, Tacc2, Pkhd1, Cdc27, Zbtb20, Cbln2, Gata3, Taok1, Slc10a2, Slc1a3, Spp1, Fgf7, Edil3, Gadd45a, Nr2f2, Grb14, Ccdc50, Skor1, Fat1, Stag1, Cdh5,
Slc6a6, Fyn, Csgalnact1, Trib2, Gsdmc, Lpp, Wac, Zfhx4, Lysmd4, Blm, Mapk1ip1l, Yes1, Phlpp1, Tssk2, Nfe2l2, Tle4, Ank3, Pcdh18, Efnb2, Tmem26, Ercc5, Mecom, Nrg1, Smchd1, Lamc3,
Klf4, Rgma, Klf3, Rbl2, Mettl8, Zfand6, Exoc6b, Lca5, Chd7, Pax6, Ube2d3, Ppargc1a, Nuak1, Negr1, Hemk2, Rps6, Lclat1, Pgap1, Calcrl, Lrrc4c, Rc3h1, Pkd1l3, Pappa2, Trib1, Dnajc10,
Rxfp2, Lmo7, Qtman, Kif21a, Ubr3, Col1a2, Eea1, Tgfbr2, Meis1, Pten, Sorcs1, Zpld1, Tbr1, Slc5a9, Morf4l1, St3gal5, Tlr4, Bcar3, Nfia, Ralgapb, Axin2, Bmpr2, Arid1b, Tnfrsf11b, Fars2,
Acvr2a, Cited2, Tbck, Celf2, Pdlim3, Trps1, Lbr, Banp, Slc25a26, Angpt1, Tmem63a, Arhgap15, Prkg1, Sucnr1, Arl6ip1, Epm2a, Osbpl6, Il33, Tsc22d2, Crybg3, Taf3, Baz2b, Bard1, Mrpl14, Cdh18,
Popdc2, Akap10, Bcl2l1, Usp45, Barx2, Zfpm2, Dip2b, Ttc1, Tbc1d5, Rere, Srsf7, Col18a1, Gpc5, Cdh11, Lamc1, Pkn2, Anks1b, Rnf150, Adcy9, Basp1, Pdhx, Aebp2, Runx1t1, Tmem138, Mlana,
Rag2, Mbnl1, Nr6a1, Maml2, Il7, Msr1, Pphln1, Ptk2, Slc7a11, Prune2, Ghr, Pdlim5, Cblb, Tmem135, Ttc21b, Inpp5f, Sik3, Themis, Nhlrc3, Tbc1d4, Fgf16, Hspa9, Cadm2, Gxylt1, Bhlhe40,
Gcnt1, Wdfy3, Zfand3, Hnrnpul2, Dsel, Trpm6, Frs2, Chordc1, Slitrk5, Usp24, Trim37, Ahi1, Txndc5, Pax1, Gli3, B3galnt1, Dnajb9, Rprm, Tmeff2, Slco1c1, Dlc1, Kif20b, Pthlh, Cilp, Rnf11,
Fign, Kdm4a, Mmp16, Ripk2, Has1, Stxbp5, Rps24, Tcf7l2, Snx7, Cobl, Psmd14, Usp6nl, Ints2, Epha4, Bicc1, Sim1, Gap43, Mid1, Naf1, Ctsk, Actbl2, Amy2b, Samd12, Msh6, Eif3h,
Glce, Nbeal1, Fto, Sema3a, Tmx3, Atp6v1a, N4bp1, Heg1, Dock8, Bbs9, Fbxw11, Rel, Cth, Zeb2, Med27, Lrriq3, Vps54, Lipn, Fggy, Tnfrsf11a, Ttll7, Nipbl, Kcnj2, Abcc12, Ppp3ca,
Tnc, Txndc11, Cdkl4, Spag17, Tank, Nr2f1, Prkar2b, Casp12, Slfnl1, St3gal1, Galm, Rpgrip1l, Uhrf2, Mtmr10, Ctnnd2, Plekha5, Bmpr1b, Ext1, B3galt1, Ccdc90b, Xpr1, Il5, Sntb1, Srpk1, Arhgap28,
Palld, Cngb3, Scamp1, Psd3, Tm4sf4, Dennd2d, Suds3, Magi3, Sumo1, Cdk19, Ing2, Zc3h12c, A1bg, Eya4, Cdh6, Cgnl1, Lnpep, B3gnt2, Nfib, Col12a1, Foxp1, Myo3b, Atp2c1, Mmadhc, Akap13,
Slc6a14, Arhgap21, Psen1, Btaf1, Plxdc2, Myom2, Rfwd3, Chd9, Rbfox2, Rap1a, Maf, Zfat, Sh3tc2

Study: PMID:23245923
